resistance to chemicals: normal (hydroxyurea)
Saccharomyces cerevisiae S288C, Saccharomyces Genome Database phenotype annotations

Parent terms: is a resistance to chemicals: normal

Genes whose perturbation gives this phenotype (8):
- CAF130 (CCR4-NOT core subunit CAF130): null, classical genetics PMID:16275785
- PAP2 (non-canonical poly(A) polymerase PAP2): overexpression, classical genetics PMID:17983848
- ELG1 (Elg1p): null, classical genetics PMID:12912927
- CAF4 (Caf4p): null, classical genetics PMID:16275785
- CAF120 (Caf120p): null, classical genetics PMID:16275785
- SMC5 (DNA repair ATPase SMC5): conditional, classical genetics, permissive temperature, wt levels of growth in the presence of DNA-damaging agent HU in the S288C background in contrast to  PMID:42597752
- CAF16 (putative ATP-binding cassette family ATPase CAF16): null, classical genetics PMID:16275785
- VPS75 (Vps75p): null, classical genetics PMID:17344218
